positive regulation of focal adhesion assembly
Homo sapiens, Gene Ontology annotations

Any process that activates or increases the frequency, rate or extent of focal adhesion assembly, the establishment and maturation of focal adhesions.

Identifier: GO:0051894
Synonyms: up regulation of focal adhesion formation; up-regulation of focal adhesion formation; upregulation of focal adhesion formation
Parent terms: is a positive regulation of cell-matrix adhesion; is a regulation of focal adhesion assembly; is a positive regulation of cell-substrate junction organization; is a positive regulation of cell junction assembly
Regulates: positively regulates focal adhesion assembly
Aspect: biological process
Evidence codes: IBA biological aspect of ancestor; IDA direct assay; IEA electronic annotation; IMP mutant phenotype; ISS sequence or structural similarity; NAS non-traceable author statement

Genes annotated directly (20):
- ABL1 (ABL proto-oncogene 1, non-receptor tyrosine kinase): involved in, IMP PMID:24863063
- ANKRD28 (ankyrin repeat domain 28): involved in, IMP PMID:35512830
- COL16A1 (collagen type XVI alpha 1 chain): involved in, IDA PMID:24466237
- FERMT2 (FERM domain containing kindlin 2): involved in, IMP (occurs in mesenchymal stem cell) PMID:29496737
- HRG (histidine rich glycoprotein): involved in, IDA PMID:14744774; IDA PMID:16436387
- KDR (kinase insert domain receptor): involved in, IDA PMID:12820653
- MAP4K4 (mitogen-activated protein kinase kinase kinase kinase 4): involved in, ISS (occurs in keratinocyte) PMID:25490267
- MYOC (myocilin): involved in, IDA PMID:18855004
- NRP1 (neuropilin 1): involved in, IDA PMID:24863063
- PPM1F (protein phosphatase, Mg2+/Mn2+ dependent 1F): involved in, IMP PMID:20016286
- PTK2 (protein tyrosine kinase 2): involved in, NAS PMID:39287113
- PTPRJ (protein tyrosine phosphatase receptor type J): involved in, IMP PMID:21091576
- RAC1 (Rac family small GTPase 1): involved in, IDA PMID:23129259
- ROCK1 (Rho associated coiled-coil containing protein kinase 1): involved in, ISS; IEA
- S100A10 (S100 calcium binding protein A10): involved in, IMP PMID:23129259
- SFRP1 (secreted frizzled related protein 1): involved in, ISS
- TEK (TEK receptor tyrosine kinase): involved in, IMP PMID:18425120
- THY1 (Thy-1 cell surface antigen): involved in, IMP PMID:18346467; IBA; IEA
- TSC1 (TSC complex subunit 1): involved in, IDA PMID:10806479
- VEGFA (vascular endothelial growth factor A): involved in, IDA PMID:16489009

Genes annotated directly: involved in, IEA (5):
- WNT4 (Wnt family member 4)
- CFL1 (cofilin 1)
- ITGB1BP1 (integrin subunit beta 1 binding protein 1)
- SMAD3 (SMAD family member 3)
- SDC4 (syndecan 4)
